Organism: Mus musculus
Source: Alliance of Genome Resources curated wild-type expression
Aspect: anatomical structure

Genes expressed here (36):
- Actg2 (actin, gamma 2, smooth muscle, enteric): (TS25, RNA in situ)
- Adgre1 (adhesion G protein-coupled receptor E1): (TS25, RNA in situ) PMID:21905163; (TS25, RNA in situ)
- Axin2 (axin 2): (TS25, RNA in situ)
- Bmp2 (bone morphogenetic protein 2): (TS25, RNA in situ) PMID:21905163; (TS25, RNA in situ)
- Cd44 (CD44 antigen): (TS27, RNA in situ); (TS25, RNA in situ)
- Crabp1 (cellular retinoic acid binding protein I): (TS25, RNA in situ) PMID:21905163; (TS25, RNA in situ)
- Ddr2 (discoidin domain receptor family, member 2): (TS25, RNA in situ) PMID:21905163; (TS25, RNA in situ)
- Dnmt1 (DNA methyltransferase 1): (TS26, RNA in situ); (TS27, RNA in situ)
- Dnmt3a (DNA methyltransferase 3A): (TS25, RNA in situ); (TS25, RNA in situ) PMID:21905163; 2 more
- Elf3 (E74-like factor 3): (TS25, RNA in situ); (TS25, RNA in situ) PMID:21905163
- Etv1 (ets variant 1): (TS25, RNA in situ) PMID:21905163; (TS25, RNA in situ)
- Foxf1 (forkhead box F1): (TS25, RNA in situ); (TS25, RNA in situ) PMID:21905163
- Frzb (frizzled-related protein): (TS25, RNA in situ) PMID:21905163; (TS25, RNA in situ)
- Fzd7 (frizzled class receptor 7): (TS25, RNA in situ)
- Gata2 (GATA binding protein 2): (TS25, RNA in situ) PMID:21905163; (TS25, RNA in situ)
- Itga4 (integrin alpha 4): (TS25, RNA in situ)
- Jag1 (jagged 1): (TS25, RNA in situ); (TS25, RNA in situ) PMID:21905163
- Kdm1a (lysine (K)-specific demethylase 1A): (TS25, RNA in situ)
- Lef1 (lymphoid enhancer binding factor 1): (TS25, RNA in situ); (TS25, RNA in situ) PMID:21905163
- Mbd2 (methyl-CpG binding domain protein 2): (TS25, RNA in situ)
- Mif (macrophage migration inhibitory factor (glycosylation-inhibiting factor)): (TS25, RNA in situ)
- Pdgfrb (platelet derived growth factor receptor, beta polypeptide): (TS25, RNA in situ) PMID:21905163; (TS25, RNA in situ)
- Pelo (pelota mRNA surveillance and ribosome rescue factor): (TS25, RNA in situ) PMID:21905163; (TS25, RNA in situ)
- Rnf187 (ring finger protein 187): (TS25, RNA in situ) PMID:21905163; (TS25, RNA in situ)
- Ror1 (receptor tyrosine kinase-like orphan receptor 1): (TS25, RNA in situ) PMID:21905163; (TS25, RNA in situ)
- Snai1 (snail family zinc finger 1): (TS25, RNA in situ) PMID:21905163; (TS25, RNA in situ)
- Snai2 (snail family zinc finger 2): (TS25, RNA in situ) PMID:21905163; (TS25, RNA in situ)
- Twist1 (twist basic helix-loop-helix transcription factor 1): (TS25, RNA in situ); (TS25, RNA in situ) PMID:21905163
- Twist2 (twist basic helix-loop-helix transcription factor 2): (TS25, RNA in situ) PMID:21905163; (TS25, RNA in situ)
- Wnt2b (wingless-type MMTV integration siteWNT): (TS25, RNA in situ)
- Wnt3a (WNT family member 3A): (TS25, RNA in situ)
- Wnt4 (WNT family member 4): (TS25, RNA in situ)
- Wnt5a (WNT family member 5A): (TS25, RNA in situ)
- Wnt5b (WNT family member 5B): (TS25, RNA in situ)
- Wnt9a (WNT family member 9A): (TS25, RNA in situ) PMID:21936019; (TS25, RNA in situ)
- Zeb2 (zinc finger E-box binding homeobox 2): (TS25, RNA in situ) PMID:21905163; (TS25, RNA in situ)

Structure: lamina propria of ventral pelvic urethra of female
The lamina propria of ventral pelvic urethra of female (syn: peri-epithelial mesenchymal layer of ventral pelvic urethra of female, sub-epithelial mesenchymal layer of ventral pelvic urethra of female) (TS:25-TS:28). The ventral part of the thin mesenchymal/fibroblastic/stromal cell layer of the pelvic urethra located immediately adjacent to the epithelium, between the epithelium and the muscularis mucosa. Contains connective tissue, marked by pro-collagen. Marked by Snai1, Bmp2 and Foxf1a mRNA at E17. Foxf1a is a marker present in both lamina propria and submucosa of pelvic urethra at E17.
Identifier: EMAPA:32310
Parent terms: part of mesenchymal layer of ventral pelvic urethra of female; part of lamina propria of pelvic urethra of female
